myosin filament
Macaca mulatta, Gene Ontology annotations

A supramolecular fiber containing myosin heavy chains, plus associated light chains and other proteins, in which the myosin heavy chains are arranged into a filament.

Identifier: GO:0032982
Parent terms: is a supramolecular fiber
Child terms with annotated genes: striated muscle myosin thick filament (2); myosin II filament (3)
Aspect: cellular component
Evidence codes: IBA biological aspect of ancestor; IEA electronic annotation; ISS sequence or structural similarity

Genes annotated directly (2):
- ACTG2 (actin gamma 2, smooth muscle): located in, ISS
- MYH6 (myosin heavy chain 6): located in, IEA

Genes annotated directly: is active in, IBA (11):
MYH13, MYH10, MYH7B, MYH15, MYH4, MYH14, MYO18A, MYH11, MYO18B, MYH3, MYH9

Further genes annotated to more specific terms (2):
MYBPC3, TRIM32
